Set: Ki-1+ Anaplastic Large Cell Lymphoma
Species: Homo sapiens
Database: Harmonizome dataset DisGeNET Gene-Disease Associations
Link: https://www.disgenet.org/browser/0/1/0/C0206180
Set type: disease
Association: gene-disease associations curated from genetic association studies
Measurement: genetic association by data aggregation from genome-wide association and other genetic association studies

Genes (283):
MTAP, SOCS3, ID2, FOS, CIB1, IFNG, MSN, BIRC2, PRDM1, CD52, FASLG, WDR48, NOS2, CCL22, PTK2B, BCL2L11, SUB1, MAPK14, AHR, CCR8, SHH, DUSP5, HOXC6, LGALS1, RHOA,
MYC, PIK3CG, VEGFA, BATF, STAT1, RAG1, TIMP1, BRAF, ALK, CCR3, EML4, EGFR, CFLAR, GZMB, BLNK, CADM1, IL6, JUND, HSPA1A, CYP51A1, TRIM32, TMOD1, SNAP25, CD40, CD28,
CDK6, RPL18A, MAP3K8, IL2, RAG2, GTF2H4, MAGEH1, RTEL1, NR0B2, PTPRC, PDGFRB, IRF4, CASP3, GLI1, ABCB1, HSPA1B, TP63, FKBP4, DOK2, FAS, TNFRSF1B, SLPI, CAPG, RORC, S100A10,
ASCC1, RENBP, CSF1R, HERPUD1, SOAT1, TNFRSF8, IGF1, ADARB1, BCL10, HDAC2, BCL3, PRSS2, TBC1D9, IL22, WIPF1, CARS1, PRF1, TGFB1, FOXO1, MAP2K7, FLT3, IL5, TRAF2, RPE65, GRAP2,
ERBB4, CCL17, IL2RA, CCNT1, TCHHL1, ICAM1, FUT1, GNLY, FGFR4, PIK3CA, CDC42, JUNB, CDKN2B, PTPN6, MDK, ARHGEF7, PNLIP, BIRC3, SMG1, NGF, PRDM8, CD68, PCYT1A, KIT, CEBPB,
MUC1, INSR, PTPN11, UVRAG, TNF, TACSTD2, MTOR, ZHX2, PKM, FN1, CD96, ANPEP, CDKN1A, SERPINB9, RGL4, PDCD1, SERPINA1, CXCR3, CCL11, MAPK8, ZAP70, CCL5, GDE1, CLTC, BCL2L1,
TP53INP1, MAPK1, IL17F, PRSS1, S100A1, COIL, BSG, NRP1, E2F2, COL15A1, HSP90AA1, CDKN1B, TIA1, TFG, MCL1, FOSB, NFATC1, CD46, PDLIM2, NOS1, SQLE, SLC12A9, MAPK3, ACVRL1, TNFRSF1A,
HDAC1, JAK3, ARNT, RNF213, TNFSF8, CXCL14, ISG20, MCC, AKT1, PTEN, YY1, BTK, NPM1, TYK2, CROT, FOXO3, CALM2, CSF2, NCAM1, S100B, CCND1, SPN, RPTN, RBAK, NTRK1,
ZNF652, CD44, RHOV, JUN, CTNNB1, MS4A1, ETFA, MRPL28, PTBP1, MYH9, ATIC, TPM3, PAEP, BATF3, BCL2, IL18R1, PDCD1LG2, FUT4, CLIP1, CASP8, CLTCL1, GRB2, RPS6KB1, CHP1, TRAF1,
PDLIM7, NFKB2, EZH2, BCL6, FLT4, WAS, HRNR, RPS6, DPP4, BAX, PIK3CD, CLU, BACH1, TP53, TRAP1, NOTCH1, ETS1, CDK9, RB1, SCT, SMUG1, FOXP3, EBI3, STAT3, IL10,
PRSS3, IGH, PTN, EPHB2, HOXC5, PIK3CB, CDKN2A, IL1R1, TWIST1, PDGFRA, IL17A, LDLR, BAK1, CKAP4, KRT20, TSPYL2, STAT5B, CARS2, RAF1, PSIP1, CD274, CD99, NAPSA, NFKB1, ST6GAL1,
DUSP22, RIPK1, ITK, NXT1, MUM1, PAX5, SKAP1, IL9
